Gene set: Lingula (I), molecular layer
Species: Mus musculus
Database: Enrichr library Allen Brain Atlas
Set type: genes expressed above or below the brain average in a brain structure
Resource: http://www.brain-map.org/

Up-regulated or higher (301):
A2m, Aass, Abca13, Abca4, Abcd3, Abcg8, Abhd15, Acaa2, Acacb, Acad8, Acadsb, Acbd4, Ace, Acsl1, Acy3, Adgra3, Agpat2, Aldh2, Aldh7a1, Alpl, Ampd3, Aqp1, Arl6ip1, Armc2, Asb14,
Atox1, Atp11a, Atp11c, Avpr2, Bbx, Bcam, Bcl2a1a, Bfsp2, Bgn, Bicc1, Bpnt1, Bst1, C1galt1c1, C1ORF192, C21ORF62, C2ORF82, C4ORF51, C9ORF64, Ca12, Cab39l, Capsl, Cavin1, Ccdc13, Ccdc15, Ccdc25,
Ccno, Cd300lg, Cd63, Cd82, Cd9, Cdh15, Cdh3, Cdh5, Cep192, Cep70, Cfap263, Cfh, Cflar, Cgnl1, Chd1, Chsy1, Cldn1, Cldn2, Cldn4, Clec4d, Clic6, Clu, Cobll1, Col1a2, Col4a3,
Col4a5, Col6a6, Col8a1, Col8a2, Col9a3, Colec12, Cp, Cpt1a, Creld2, Crhr2, Csrp2, Ctdsp1, Ctnna1, Ctsc, Ctsd, CTSV, Ctsz, Cul4b, Dab2, Dbi, Dclre1c, Dll4, Dnajc3, Dock6, Drc7,
Dsg2, Ech1, Efemp1, Efs, Elavl1, Elovl7, Emp1, Eng, Enpp2, Eogt, Epas1, Epgn, Ephx1, Erich6b, Etfb, Ezr, F11r, F13a1, F5, Fads1, Fads2, Fam151b, Fam3b, Fap, Fhad1,
Flna, Folr1, Foxa3, Foxd4, Foxr1, Fzd4, Fzd7, Galk1, Galm, Gas6, Gcnt3, Gdf15, Gfra3, Glb1l3, Gm2a, Gng5, Gnpda2, Hdac10, Hemk1, Higd1b, Hspb8, Id1, Igfbp2, Igfbp3, Igfbp7,
Igsf5, Il11ra1, Il22ra1, Inmt, Iqgap1, Itgb2, Itgb5, Itih5, Itpripl1, Izumo1, Kank1, Kcne2, Kcnj13, Kcnk7, Kdm4d, KIAA0391, Kirrel1, Kl, Krt18, Lamp3, Lcn9, Lepr, Lgals3bp, Lhx1, Limd1,
Loxl2, Lrp10, Lrp5, Ly6g5b, Lyz1, Man2b2, Mapk1ip1l, Mccc1, Mecom, Med1, Mgmt, Mgp, Miga1, Mlf1, Mmut, Mr1, Msx1, Mxra8, Myo7a, Naaa, Nedd1, Neurl3, Nexn, Notch2, Npc2,
Nucb1, Oit3, Id3, Osm, Parp4, Pbxip1, Pcolce2, Pdgfrb, Pdia3, Pdia4, Pdia6, Pdpn, Pemt, Phldb2, Pigv, Pkd1l2, Plekhg2, Pltp, Plxnb2, Pole4, Pou2af3, Ppfibp2, Prlr, Prpf4, Prps2,
Prss21, Psd2, Pwwp3b, Qprt, Ranbp6, Raver1, Rbm47, Rbp1, Rgs5, Rhpn1, RNASET2, Rps10, S100a1, Scube3, Sema3b, Serpinh1, Sft2d2, Sgk1, Slc19a1, Slc24a5, Slc28a3, Slc30a5, Slc31a1, Slc4a5, Slc67a2,
Slc6a20b, Slco1c1, Smpdl3a, Sod3, Sorbs3, Sostdc1, Spg11, Spint2, Srd5a1, St6galnac2, Steap1, Stra6, Stx18, Stxbp3, Stxbp4, Tbc1d9, Tekt1, Tgfb2, Tie1, Timp3, Tinag, Tln1, Tmc7, Tmem176b, Tmem237,
Tmem72, Tmprss11a, TP53BP2, Tpt1, Trem2, Trp53, Trpv4, Tspan31, Tulp3, Txnip, Ube2u, Ubxn10, Ugt2a2, Usp40, Vcam1, Wdhd1, Wdr86, Wfdc2, Wfikkn2, Wls, Yipf6, Zc3h6, Zfp36l2, Zfp69, Zkscan5,
Znrf4

Down-regulated or lower (300):
C1ORF123, Rab6b, Mtmr6, Chst1, Ctps2, Dbnl, Fndc3a, Pacrgl, KIAA0930, Fbxo45, Papss1, Ndn, Rtn1, Xrcc2, Tro, Mapk8ip1, Nox4, Vgf, Kras, Sh3glb2, Nsg1, Coro1c, Rufy2, Eef1a2, Sugp2,
Nudt15, Fgg, Pfdn1, Ankrd13d, C5ORF42, Kif2c, Fkbp3, Amph, Rars1, Pum1, B3galnt1, Dclre1b, Fbxl12, Zcchc7, Ppp2r2c, Kif5a, Grin2b, Dhfr, Rtl1, Camta1, Dusp26, Nfx1, Cwc27, 6430548M08Rik, Slc35b4,
Stmn1, Begain, Adat1, Mapt, Lilra5, Gimap6, Dbn1, Adam23, Rsrc1, Snurf, Gprc5a, Htt, Zfp365, Jph4, Pcsk1n, Herc2, Pip4k2a, Atxn10, Xpo1, Tbcb, Rab27b, Cend1, B4galt3, Flywch2, Rab17,
Tesk2, Zfpl1, Eipr1, Clstn3, Robo2, Gba2, Hace1, Mllt11, Med27, Ndufa12, Pdxp, Slc1a1, Isca1, Nup58, Slc9a6, Nudt9, Cuedc2, Il23r, Tut1, Kbtbd11, Ep400, Tmeff1, Ankrd11, Ereg, Gabarapl1,
Entpd1, Prkar1b, Napepld, Epm2aip1, Rabif, Arpc1a, Syn1, Sltm, Sumo1, Sppl3, Ttc8, Ap1s1, Cope, Rchy1, Katnal2, Vti1b, Asb12, Ctnnd2, Ppif, Eid3, Sox10, Pak3, Mef2d, Phf23, Pola1,
Ppp2ca, Mycbp2, Dynlrb1, Tfpt, Kif1a, Add2, Myh11, Olig1, Prpf19, Htr1a, Phlda1, Plp1, Rtn4, Ube2h, Ica1, Tmem179, Lingo1, Cspg5, Tubb2a, Frmd8, Arhgef9, G3bp2, Sgtb, Mfsd6, Ypel3,
Atcay, C5ORF30, Dus1l, Hmox2, Rp9, Ap3b2, Ddx39b, Pllp, Cwc15, Rnf208, Rbsn, Prdx2, Ggt7, Rars2, Shisa4, Rimbp2, Septin10, Cmas, Rccd1, Ulk3, Lrrc42, Pak1, Omd, Ftsj1, Agpat1,
Arfip2, Araf, Traf1, Lrp11, Osbpl10, Tspyl1, Btrc, Amz2, Celsr3, Ahsa1, Tubg2, Sult4a1, Dnajc8, Tspan7, FAM127C, Git1, Dkkl1, Pole3, Psmd7, Stmn4, Cntnap2, Entpd7, Dusp19, Ttc3, Eaf2,
Etnk1, Mfap2, Pycr2, Nans, Itgb7, Rxrg, Naa35, Habp4, Cer1, Tcea2, Ccdc136, Tmem17, Samd11, Ncald, Slc3a1, Nmt2, C16ORF45, Pnma2, Smc2, Apbb1, Flot2, Ung, Zswim3, H2az1, Sirt3,
Usp9x, Cdh10, Fancd2, Sgsm1, Trim2, Tprg1l, P4htm, Fbxw11, Rasgrf2, Dnttip1, Evl, Fgf12, Dnaja3, Kcnq3, Rpap2, Ccdc22, Zfp422, Stra8, Hsd17b4, Pafah1b2, LOC100132146, Nat8l, Dpf1, Tceal6, Il18bp,
Chmp4c, Rdh16, Cadps, Hsf4, Setd1a, Ppp1r9b, ZNF383, Syp, Tmod2, Atp5if1, Sart3, Rpl21, Fzr1, Sec61a2, Myt1l, Chn1, Trim63, Far1, Pcdh1, Prnp, Cav3, Rbck1, Pcdh10, Yipf4, Vps37c,
Stmn3, Zfp366, Resp18, Rgs7, Aadat, Smc5, Dync1li1, Ptcd2, Matk, Sirpb1a, Picalm, Trex1, Bin1, Snph, Mmp13, Scamp5, Get4, Dctn5, Ssh3, Stk32c, Nnmt, Stambp, Pfn2, Tex28, Tmcc3
